Organism: Homo sapiens
Source: TFLink, small- and large-scale evidence (part 4 of 5)

Targets, continued:
EPS8L2, RAD54L, ZNF687, IZUMO4, BCOR, SAMD9, MYO1D, GOPC, NOP58, MMEL1, BRAF, SHROOM1, LAX1, PCP4L1, TAS2R41, SSH1, PTCH2, C16orf95, TXNDC9, PLS3, ADH6, ACAP3, KRT8, SFT2D1, GPAT4,
NKX2-1, DEPP1, CWC27, SOX13, LRRCC1, STX7, FANCL, IMPDH1, ADAM12, PSMA7, DCLK1, CHRNA1, SLC12A3, NIPSNAP3A, CTSS, SNRPC, L3MBTL2, RBM15, SLC38A2, FAM241B, FRMD4B, ADORA2A, DTWD2, SELENOP, IFNAR2,
RBL2, RADX, BBS12, HS6ST3, ZNF624, ZMAT4, SYT5, STAT4, MRPL46, RAB11A, CLPP, TSPAN13, SFI1, CARINH, SCN9A, RABL6, TATDN2, CLEC11A, TMEM263, POP1, HCFC2, BDP1, GCLC, PGAP3, PPFIA3,
POLR2J3, MAMDC4, CAPN3, ARMC10, SNAPC1, DNPH1, MYLK2, RPL26, ZIK1, ANP32E, SPDYA, RSBN1L, CFLAR, METTL25B, MKX, PITPNM1, UPK3BL1, SCAMP3, GAB3, ZNF431, AGBL4, ZMYM2, ZNF696, UCK2, FDXR,
LTK, PRSS35, USP44, COL4A3, UBAP2L, C10orf143, ZNF709, PLEKHG7, KBTBD11, VASN, TMEM247, CACNA2D3, IRF3, B3GALT2, TFG, NPLOC4, SLC37A1, CLSTN1, S100A4, SESN1, MIX23, POLR2J2, CD53, CCDC134, PRDM9,
HNRNPK, RBP4, RPS27, TMEM150B, NR4A1, SEC14L1, RASD2, MED16, CTCFL, C22orf42, OLFML3, MRPL58, DBF4, SURF2, DNAJB13, SERINC4, GSDMA, PUM3, RECQL5, EEF1E1-BLOC1S5, NLN, TXNDC16, TSTD1, SHB, HM13,
SAMD3, RANBP1, GCA, PLCXD2, CACUL1, LTV1, COL13A1, GSTZ1, AEBP1, CLTA, RYK, UBE2S, KAT2B, KRT26, SUPT4H1, MFN1, ARAP3, HES7, SLC9C2, CEP15, RNF115, BMP8A, TRAJ34, KCNQ1, PLEC,
HGFAC, ALG13, ECHDC3, NFAT5, EFNA1, EPHA5, TLNRD1, IGFBP6, KRT76, ZNF143, FAHD2A, WDR55, GPN2, DIXDC1, P3H2, BIVM-ERCC5, MUC20, ADAM29, PSMB5, NECAP2, NME5, SORCS3, CMYA5, EME1, BDH2,
SLC39A9, ADGRE1, HLA-DMA, IGDCC3, IRGQ, NID1, NHSL2, SNX24, KDM5D, PPP1R16B, TSEN54, GTF2B, ARMCX3, TMEM128, ANGPTL7, OSBPL7, GALM, TCOF1, KMT5A, PKP4, RTN4RL1, ARF6, IPO9, S100A3, CARNMT1,
NR1H2, ZNF684, EPHA7, NDUFB7, SLC2A12, TLCD4-RWDD3, SALL3, CYBA, TRAPPC6B, C9orf85, FUT2, ZNF778, CCDC47, OR51B4, SOD1, MTMR2, STARD10, TMEM170B, PPM1K, ZNF197, QNG1, TMSB10, WDR12, MAP3K9, EFCAB13,
MSLN, AMOT, NPAS1, RNF217, MNAT1, TMEM161A, TRAP1, IRS1, BOLA3, ZNF234, DIPK1C, MNDA, FUS, LEMD1, GALE, SAXO2, BTG1, SEC22A, UBE2K, DNAL4, TRMO, FXYD7, KRT14, RNF183, SMYD4,
DNAJC5, COA4, H1-10, C1orf198, SIAE, BRD8, PHYHIP, NOX4, HBM, ALDH18A1, GSDMB, STEAP1, SLC25A33, IGDCC4, PRKAR2A, METTL25, N4BP1, E2F5, RARS2, APOA2, SLC9B2, MIS12, OR51B5, VEZF1, DNAJC25,
FH, FMNL1, UTS2B, SYCP2, CROT, ACP5, UBXN1, GGT6, CALU, EDEM2, ERCC6L, MPI, ZNF691, CADM3, PCDH9, KLC4, DTX1, CPLX2, ACOXL, RESF1, RNGTT, TCFL5, FBN1, CCDC136, PRKCD,
NKX2-2, BIN3, KLHL42, DDHD2, BGN, MINK1, NDOR1, PRKCQ, ZBTB21, EEIG1, DVL1, TSPYL6, AP1M2, RNF216, ZNF426, ATCAY, MAEA, PIGB, SORBS1, C8orf89, ENTPD3, C17orf67, FSD1L, CAMTA1, USPL1,
NUBPL, KMT2E, ATP6V0A1, ATP2A2, COQ6, SH3BGR, STAU1, C1orf94, MVB12A, GIGYF1, LRG1, KAT6A, SFRP1, SPC25, CCDC188, RAD21L1, UBAP2, ATP9B, PLEKHO1, BMAL1, SLC35G1, ALG5, DENND1A, PJA1, ZNF337,
SYVN1, MPP2, TUBB3, HINT1, CNOT11, KBTBD7, DDRGK1, SNX7, PXDC1, NEK4, NOLC1, C19orf53, DCUN1D4, OVOL2, FASTKD3, CEACAM1, METTL3, ADAMTS5, LMTK2, IFT25, TRAPPC2B, HMX3, FAT1, KSR1, L1TD1,
CD99L2, SCP2, GRIP2, TCEAL8, TAB3, JMJD8, ABCA10, METTL17, RPS10, WBP4, CFAP92, DOCK7, HSF4, PRKCB, CCT2, ATP5MC3, KDM5B, CLDN12, EYA3, ARHGEF10, SENP8, PPIC, JAM3, SPATA2L, HEATR6,
TDRD5, KLHL41, LHB, TMEM258, CADM4, SH2D4A, RPS7, IPMK, TMEM158, LEF1, ERVFRD-1, ZBTB7A, ZNF385A, CAPZB, ZNF610, CYP24A1, ACOT9, SLC1A1, LRRC8B, PTK7, ZNFX1, MRPS34, RPS21, ZSWIM8, IRF7,
F5, SURF4, KIF20A, UTP25, PPIL6, DPH7, PRPF19, NOL11, KCNK5, SNTG2, PTGDR2, LPAR2, NLGN2, ADGRG6, FAAH, ARHGAP19, EIF3G, WNK3, KCNJ5-AS1, TAGLN, RPL36, TCL1A, AHCYL2, KIAA0513, CORO2A,
JMJD4, TMEM106B, PSMA8, SFT2D2, AGFG2, CALCR, FZR1, CLCN6, KRT19, NUDT19, HECTD4, SPIN2B, DRC12, DISP3, SNRNP25, MTFMT, SAXO6, GBP2, CYB5R4, ZNF239, NKIRAS1, TSNARE1, SCIMP, MORN2, NBL1,
ENTPD6, TRIP6, PROSER2, RNF175, FAM90A1, LRP4, GALNT16, ELMOD3, TYW3, B4GALT5, PPP3R1, B3GNT2, EXOC4, KIAA1217, TOR1AIP1, MS4A1, GET4, ACTR3B, PRR14L, MAP3K11, UQCC5, SHROOM4, COMMD6, CHI3L1, CPSF2,
CD79A, RCAN3, TAF4, ZNF48, COL1A1, HTR3A, ZNF613, CPS1, CBL, COL8A2, MITF, CD74, SEL1L3, SLC20A2, PLEK2, ASB7, IDUA, UBE4B, CYB5R1, VPS41, SPP1, RPUSD4, TRMT2A, SLC22A31, WDR83,
KCTD6, ZNF212, EDA, SUV39H2, DAPK1, SPAAR, UFSP2, PIGN, CD300A, EGFR, GTF2A1, DTWD1, DNAAF2, PREX2, PIGBOS1, DNAH11, AMOTL2, CYP2R1, MANBA, PEAR1, UBL3, RFX1, HCST, FZD4, CDON,
VBP1, ZYG11B, DYDC1, STAG3, SLC22A15, KLHL17, IKZF2, C1D, ZNF501, SUSD1, HMOX2, MAPKAPK5, SPEF2, ABCD2, ATP5PB, HSBP1, METTL2A, TFAP2C, MNMIP1, IQGAP1, DYSF, ANKUB1, ZNF211, ZFAND3, ZSWIM1,
PTPRU, NAALADL1, IPCEF1, LAMTOR2, AMIGO2, CCNA1, HPCAL4, FBXW5, UNC5A, CLDND2, LGI3, NDC80, SIRAL1, UTP23, MAGEL2, FRZB, HABP4, SOX3, CCDC74B, TMEM161B, GNAQ, H1-3, FAM216A, RUNX1, CRISPLD2,
ITGA7, E4F1, VRTN, GPCPD1, HMBS, DNAH1, HAPLN1, CUL9, HAPSTR1, PDK4, NHEJ1, SCAF1, IL13, ELOVL6, ST6GAL2, SMIM7, C2CD2, TRAJ12, ATE1, FLII, STON2, ZBTB3, ENO2, ACTR1A, NPTN,
ZNF844, LAMC3, TGFBI, PLCXD1, CYP1B1, TAL1, COMMD10, LENG1, NDRG3, MAPK8IP1, FERMT2, TICRR, PAK1IP1, PDCD6IP, RNASEH2C, NME2, C5AR2, LUC7L, CBLL1, FLRT3, IFT56, CDKN1B, TRIM46, MTMR9, COIL,
RNF38, BTG3, TCEANC2, NR5A1, IL6ST, PTOV1, SPTSSB, JPT1, ZBTB35, SLC29A1, ARL6IP1, WIPF3, LAS1L, NQO2, PTPN7, ATP6V1E1, TMEM87A, PTPRC, SSR1, SLC1A4, IQSEC3, ANG, TMBIM4, STAC3, DPH6,
TADA1, AIRIM, SLC39A3, ZNF213, GBF1, FBXO25, HEBP1, WSB2, TAF12, NUDC, PDHB, SH2B3, RTF2, H2AC12, CYP2A6, TMOD2, SIRT5, FOXJ3, BCL6B, TLCD1, HASPIN, STEAP4, TMEM213, ANKRD65, NDUFAF8,
STAG2, BOD1L1, EPHB6, SPINDOC, ZNF639, RNF14, TMEM98, PI16, ZDHHC4, LNPEP, TBX3, RFC2, PCDHB3, DSE, GTPBP2, ZNF428, HOXB6, UBE4A, TBC1D9B, TP53I13, COX18, CTSB, IFT172, ROMO1, TRBJ2-2,
FAM174B, DNAJC21, ZNF84, WRN, GABRR1, MARK4, MAL2, ATP5F1C, LRRC37B, ITFG1, TRAF3IP2, SLC2A13, FGF13, ZNF692, DTNA, DUSP12, MCL1, CYSRT1, CNST, SLC6A6, EGLN2, LRMDA, HMGN5, WASHC4, EPB41L1,
MRNIP, USP7, GINM1, CNTD1, CHLSN, NSL1, LRP6, ATOH1, AP5S1, DGKG, ELAVL1, RNF4, MEF2C, ZNHIT3, CCDC137, TMEM129, NEMP1, VLDLR, GLRX, RBL1, VEGFB, SLC30A10, NAP1L5, WDR5, TMEM255B,
EEPD1, RPS6KA4, SWAP70, IARS2, PATL2, SMAD5, HACD3, WIPI1, TMEM14B, SNIP1, NR6A1, EHMT1, PHKG2, SUN2, CNGB1, HCN3, TFE3, SPAG1, PTK2B, ALKBH7, ZNF770, SIDT2, TTC23L, POLR2C, TUSC3,
MXRA5, KSR2, STK31, ENOX1, SMPD2, CYP26C1, B9D1, R3HDML, COX14, HMGA1, PRKAB2, LTA4H, ZNF556, PQBP1, COX7A2, SRI, IGF2BP1, DDX3Y, CIMIP2C, LSM4, MIB2, ATG9B, KCP, CCDC125, DYRK3,
SH2D3C, TMCO6, IRF9, CD19, SKOR2, ZNF777, STX1B, SPATA17, PAPLN, NHSL3, FCHO1, SLC39A10, ZNF525, SYNPO2, CASP10, RRP15, GOLIM4, ADAMTS12, SULT1A1, ORC6, MICU1, IGLV3-10, HIVEP1, CNOT10, RPL14,
SEMA3F, RAB8A, AP1G2, SLC25A12, NSG1, RAC2, AP1S2, BDNF, EEF1A1, TMEM106A, QARS1, TYMP, DOC2A, MTERF1, VPS37B, TOM1, NBPF19, TUBG2, DDN, INTS7, TFAP2A, SLC9A7, MGLL, TMEM181, LIAS,
PRF1, PIPOX, FXYD6, ATP5MG, COPS3, GPR65, RPS6KB1, MAP1LC3A, ACYP2, PARG, CHAD, TMIE, PGAP2, DEDD, PDK2, SLTM, PHC2, CHTF18, SLC4A4, PPT2, KLK10, PEX5, HIPK1, MYL12B, NCBP1,
CALML3, H3-3A, HSPB7, EIF3K, NEURL2, PCDHGA11, HNRNPC, VILL, SHFL, SNX32, CRYZ, ATXN1L, NEURL1B, ERICH3, CHTOP, SLC35E1, HOXD12, TSLIG3C, PLCH2, NT5DC4, SYT17, DDR1, ZSCAN32, SMIM1, PRR23E,
POLR2J, C20orf204, ARSL, KANSL2, SRRM1, AUNIP, FAN1, TLN1, WTAP, CLMP, LRRC49, RPLP1, ZFP42, ANP32A, FUNDC1, GPR135, GSTO1, GPANK1, NUDT4, TRIP12, HAX1, MARK1, DDAH1, ZNF543, SLIRP,
RAB15, GSTM1, EPCAM, STT3B, ADGRF3, PRRC2B, FCGR2A, FAM168B, UBE2W, MRPS22, RNF113A, ATF7-NPFF, LOC112694756, MRPL55, BET1L, NUDT8, CYBC1, SPTY2D1, CYB561A3, HES1, MREG, SAMHD1, NTMT1, SLC39A1, CIP2A,
DCAF4, PDZD11, ALKBH3, ASPM, CYLD, LATS2, RPS6KA2, ANKH, LEPROT, ISYNA1, MRC2, PLPPR2, TAF5L, PIGO, SLC7A2, IL2RG, ZNF383, SPPL2B, GP2, MARCHF6, RPL6, BUB3, CIMIP6, TRIP10, GMDS,
MIER2, HLCS, RNF223, CAPN10, NAA60, MCOLN2, ZNF577, IL22RA1, TMEM134, EXD1, ARMCX5, PTH1R, MPP1, NAAA, ARPC2, PRRC2A, MAT1A, RRBP1, DEPDC1, CCDC117, PEX2, PLEKHB2, VAMP7, GLUD1, ZNF596,
CPSF1, VWCE, CDC25A, GJA1, GALNT4, HNF4A, GFM1, SRGAP1, L3HYPDH, TTC12, NR2C2, SLCO1B3, MAST4, GRIA3, NTN3, BNIP2, ST7, OLA1, SNAI3, GRAMD1A, APMAP, ADAM19, PSMB10, INF2, IGF2BP2,
ASB10, EIF3F, SELENOT, SIRT3, TMEM187, CFAP68, FGF1, ABCC11, CHRNA3, CTSL, RPN1, FCGRT, GNB4, CNMD, EIF2S3, PANX2, NPM1, ZNF786, NONO, IL4R, NAA80, RAB28, VCL, RASSF5, SLC12A4,
OR2AT4, TACR1, PLA2G6, NDST2, COL12A1, PKM, SSBP3, PRRC2C, WDR38, FGFR2, TRAK1, TRAPPC2L, TTYH3, LRRC42, CCN1, NLK, KCNE3, PIERCE2, NMNAT1, EPS8L1, PAAT, COL8A1, COL21A1, TMEM131L, P2RX3,
AP4E1, ATP1B1, MRPL9, AUP1, SLC25A39, KIAA0319L, PTTG1, ACBD7, CCDC86, ADGRD2, ZNF805, MINDY2, DLEU1, INIP, ZSCAN29, GRAMD1C, TSPO2, REC8, YEATS4, ABCF1, ATP5PO, TNIP1, NOL9, CTHRC1, SAR1A,
PADI3, CRIPAK, CTNND2, TMEM50B, RPL21, GABRQ, SAXO1, COX6A1, SUN1, CMTM7, LY6G6E, POU6F1, MMP13, ZNF117, KBTBD2, PDCD11, SSR2, LRWD1, AVL9, SRGAP3, IGSF9B, PTN, CENPW, ALDH6A1, CRLF3,
KCNE4, TBCB, PHACTR1, ACRBP, ABHD11, SLC28A2, NDUFV2, BARX1, GPM6B, COPB2, AKR1D1, MED12L, PFKL, RUNX2, MISP3, MFAP4, MRPS23, ACTR3, ACVR2A, NUSAP1, HJURP, NLGN1, IQSEC2, ZNF414, TRAF2,
GRIFIN, POLR1A, STXBP1, ANKRD23, S100P, USP49, PRKRIP1, TAFA2, SMDT1, SSTR1, GPAT3, APOOL, ACTA1, ARHGEF19, AQR, CNIH4, SLC45A4, PDCD2L, RNF20, ABCB6, MAP1LC3B2, BAK1, POC1B-GALNT4, ASF1A, PLBD1,
FIG4, BHLHA15, KIF5B, THSD7A, GRK1, ANKRD63, SLC16A5, ZNF629, SOX8, IKBKB, MICAL3, PRKRA, KRTAP10-8, ARHGAP26, DYRK1B, PSMB7, RPL19, CD27, BEND7, FFAR4, NUDCD1, CPT1A, NET1, HOMER3, APOBEC3F,
SSNA1, PLEKHA5, PBRM1, SSBP1, IDH3B, BAIAP2L2, BRK1, RBM39, CCL27, CRAT, PAOX, SPNS1, HEPHL1, IL18BP, UBE2D3, ZNF621, BTAF1, CLASRP, CRKL, PHOX2A, FBXO41, FCRL4, CCT5, TMEM86B, NMT2,
SMAP1, XRCC3, MT1H, GINS3, FHL2, ARFGAP1, SP3, MTMR4, B4GALNT4, NIPSNAP1, OPALIN, RHBDL2, MIDN, JDP2, TTLL7, PPP4R2, HDAC8, ATP12A, TOMM5, ABHD4, MANSC1, CEP72, ETV1, GANAB, SEMA4A,
TRGV10, SRRD, VPS37D, DNAJC22, AGPAT3, LRRC28, CIDEB, SAV1, PRR11, SH2D7, ZHX1, VIPR1, ZSCAN18, FTSJ3, BCR, GRPR, TBC1D12, PYCR3, KAT8, SLC24A1, CITED4, CRTC2, GLTPD2, CALR3, ZXDA,
GDF2, ARHGAP44, LDLRAP1, TIFA, NOM1, TIMM50, PTPN22, MESP1, MRPL32, ANGPT1, EMILIN2, PER1, CDC14B, SOX6, FOXC2, FNIP2, EARS2, SPATA6L, AEN, SVIL, SPCS1, TPPP3, ZNF530, LORICRIN, RPL5,
CPEB3, SP6, HORMAD2, HOXC13, FOXJ2, KCNK2, UTP20, TCEA3, ABLIM2, EMC3, ARHGEF1, NUFIP2, C2orf80, SCRN1, TLCD3A, HDLBP, ITPKA, PIGC, AGPAT5, DNAJC12, BRF1, SYBU, VMA22, ATP4A, LMNB2,
PPP1R12C, MT-CYB, MRS2, CYP46A1, TRBC1, IL11RA, TARM1, RPGRIP1, ZNF570, LZIC, ANO10, COPS7B, S100A6, RTN4, AP3B1, SUSD3, PSMC5, SLC7A6, ELK1, PAXIP1, LACTB2, ANKMY1, RPL27A, TBC1D20, POU3F3,
C6orf141, TMEM273, CPT2, FANCC, NDUFB5, PANK4, BCAS2, B4GALT1, CPT1C, PRR5, NFIB, RNF31, HOXD13, ATG4D, MED24, TCEAL9, NDP, RELT, TBC1D19, SLC7A10, INTS12, PRKN, RHAG, DPYSL5, RILPL2,
DPY19L3, RTL6, ERCC4, MTF1, PAPSS1, AATF, LMCD1, PDIK1L, MOXD1, PPM1D, GALNT12, SYNPO2L, TLDC2, ADARB1, POC5, CXorf58, REEP3, MT-ND1, VPS9D1, CORO1C, NEK2, ATP5IF1, S1PR1, NOP10, MYRFL,
HOMER1, SF3B6, IGLV5-52, SPRR3, GABBR1, SLC29A2, ITPRID2, SNRPB, GUCY1B1, KCNC4, ANXA7, HNRNPM, FMC1, PTPMT1, ZBTB9, MIS18A, ZNF707, SEMA4B, CUL5, NRBF2, GNS, MAPK7, GNMT, ZSCAN20, ZZEF1,
STIM2, KLHDC9, USP48, BTD, GPBP1, PUF60, CPTP, AHSA1, C6orf89, TMEM171, GRXCR2, SHOX2, TMEM62, CTPS2, ZNF879, RANBP17, PTPN18, PNN, METTL4, MOK, LYPD1, SNAI1, STARD4, CAT, TRDMT1,
QSOX1, GNB2, ALDH3A2, PTGER3, MED6, IL10RB, CHD2, MARK2, THEMIS2, HPCAL1, C16orf89, TMEM144, ITGA6, SSH2, PCNX3, CSF2RA, MMP2, SERTAD1, PRRX2, MTHFS, WHAMM, MYBPH, DDHD1, ELP4, KYAT1,
TVP23B, SMNDC1, DHRS13, ZKSCAN7, TSPAN2, ZMYND19, CFP, TALDO1, PLA2G12B, ZNF200, ZNF45, PLCD1, GRB10, MAGIX, SCPEP1, ENTR1, SELENBP1, MRPL33, PSMD3, HOXC9, LYN, ARSA, KCNK6, C2orf92, CLDN1,
CYB5B, ACOX2, MOCS1, VASH2, HOXA10, CD79B, GRM2, FEM1C, SOCS7, SLC7A9, ARFIP1, MUCL1, RAB35, NDUFB10, FGF4, RPL36AL, MRPL51, PGM2L1, DSTYK, IKZF5, VCPIP1, SLC35F2, SKAP1, UBE2V1, HBA1,
SETX, S100B, AKAP13, RAVER2, PUSL1, TPR, MAD2L1BP, HDAC9, TERF2, ANTXR1, LRRC17, UBN2, ATG101, FUT6, OSTC, NPFF, ADAM9, ZDHHC20, AGBL2, MICAL2, C1orf74, MED7, ARL2-SNX15, PAPSS2, MRPS35,
ZNF841, UBE3C, TUBGCP5, CLDN10, HPSE, CTF1, IL12A, TRAF3, TMEM240, KRT3, ADAMTS3, TMEM33, PPP2R1A, CACNA1S, SMIM41, CTNNA2, BLOC1S5-TXNDC5, F2RL3, ASNSD1, B4GALT7, SARDH, ARRB2, CDK2, ZFR2, RUBCN,
IL34, LIMA1, SERPINA10, CDO1, ABR, MIA-RAB4B, MSL1, OVCA2, RING1, ZNF395, ZBTB38, EBNA1BP2, CAMKV, RBM20, RBM34, MSMP, MDK, CBX4, BBIP1, MOSPD3, RP2, KNDC1, ZFP14, CHRAC1, RUNDC1,
IGHE, NUF2, BRINP2, CHGA, IGLV2-18, SETDB1, UBE2E1, MYOF, RNPEPL1, SH3PXD2B, N4BP3, COL9A2, MEIOB, ZNF792, RAB13, LRSAM1, CPAP, CZIB, HMGN2, PCGF1, PURG, CWF19L2, WDR74, PER2, SEPTIN8,
RCN2, HYPK, LRPAP1, ST3GAL1, KCTD1, RPS14, C11orf24, RAB3GAP1, CACNA1H, NR3C2, MLXIP, MME, DUS2, MSH5, ASRGL1, MAGEC2, CLEC2D, BRIP1, ADAMTS4, SCNN1B, LIPI, SMYD2, SORD, MKI67, TNFRSF10C,
FBXO6, RFWD3, ZNF781, GHSR, MTO1, RRAGA, CD9, SIX5, ART1, FOXRED1, PRICKLE4, PDE3A, TEX35, AARSD1, PPARD, ZNF507, DR1, SLC7A1, CREBZF, DZIP3, RNF41, NXT2, BBS2, CLSTN2, GTF2H2C,
CMTR1, RTRAF, TMEM123, SNRPA, EPDR1, ATL1, LRRC8A, ZNF2, DUS4L, EMC10, HSPH1, CCNJL, ZNF646, MID1IP1, DOT1L, NUP205, ZBTB33, VWDE, FAM124B, ACAT2, ARMC6, PPP1R3D, CAPS2, BPNT1, SPCS3,
GOLGA8B, SLC39A4, ATOSA, LIMS2, CCDC87, CCDC97, MYOZ3, CPEB2, PHLDA1, PELO, RBM3, SLC6A20, VSIG10L, C1QTNF5, SCLY, PIK3R1, LRRC4C, NPAS3, HOXB8, ALKAL1, TERB2, STOML2, WDR19, ZNF675, STPG3,
WDR17, VASP, SERPINA6, EIF3E, VPS45, NDUFAF6, CDKL3, CALD1, MAB21L3, ARHGAP11B, OAT, ERAP1, PRRG4, CEBPA, TRIM16, SLC22A7, SLC6A16, IL17RD, PLA2G1B, FAIM2, TRIM66, TERF2IP, SNX21, TAMM41, INO80B-WBP1,
SIN3B, CNOT9, CD40, HADH, MRPL40, TRPM4, UEVLD, ANKRD39, POLR2F, TIPE1, CHP1, TMCO2, LPAR3, CFAP263, NSMF, TASOR2, ZNF557, DMAP1, ARL6IP5, HS3ST5, RSAD2, ZDHHC3, SGMS2, POF1B, CES1,
GGA2, COL6A5, NAA15, HYI, RFLNA, NKAIN2, PPAN, HK2, EEF2KMT, GSTO2, ZNF268, CROCC, SS18L1, ACTG1, FAF1, MSMO1, ENY2, OGFOD2, C1orf216, PLPPR1, CASP7, LPCAT3, TEX30, CCBE1, DNTTIP2,
MCTS1, RPS15, PTPN11, NEURL4, GPN1, DNM1L, MCRS1, PRR34, GAS2, XRCC2, VAPA, HTR1B, EIF2B1, VSTM5, SLC29A3, KLHL5, GCM2, CKAP5, FNDC5, BAG2, TRMT61B, MMUT, NUP62, GPX5, PVALB,
STING1, ZNF468, ABLIM3, RNF181, MAFF, NUS1, FAAP20, ITPR3, TMEM121, TARS1, RALGDS, GRAP2, SLC48A1, NEUROD4, CALCA, MYLIP, FGF14, KCNE5, DGCR6L, BRD9, PRKAG1, SULT2B1, PPY, KIF16B, CDA,
HMGA2, ZNF551, PIGQ, ARHGEF33, APOBEC3B, STUM, ZNF71, WNT5A, SMC5, TTC38, ENG, INTS13, MID2, EFCAB14, AOC3, TM9SF3, HOXB4, COMMD2, PDZD8, MYLK3, GALNT7, FHDC1, CTNNB1, SST, CYP1A1,
ORC5, FSBP, PRAP1, CLEC16A, TRBV9, CASP4, USHBP1, LYSET, MACIR, AMZ1, ARAP1, ASAP1, MKNK1, MGST3, COQ7, FBXW11, ATP6V1F, MTCH2, ULBP1, TRAF6, VHL, ANO6, AMBP, FOSL1, TMX2,
THOC3, RGS9BP, PPARA, TDRKH, HOXC6, ISLR, LCN12, LY86, FAM120A, ITGAL, ICA1, ANKZF1, DYNLL1, MPV17, CHRNA4, DNAH7, MAML3, CIAO3, IKZF1, CCDC92, INPP5A, ELAC2, ZNF91, TNFSF10, ZNF540,
NDUFA10, DOCK2, TECPR1, NAT1, GPR83, GCHFR, OPRD1, BAD, PTGDS, SYT1, TEDDM1, GAL3ST4, PRPF38B, STYK1, EVA1C, C19orf48P, PKD1L1, SLC30A5, MTSS1, MGMT, NFIA, GZF1, TRAPPC13, REST, JMY,
STX10, PITPNM2, PPIL2, ARMCX6, FUCA2, KIF18B, LSM2, PMS2, DEDD2, LXN, PRR5-ARHGAP8, NETO2, ZNF572, JAGN1, TP53I11, CKB, FNBP1, FBXW7, NOA1, SLC75A1, TSKU, TICAM1, TMED8, RPL11, ACTR10,
ARNT2, VGF, PTGES2, EXOC3L2, BSND, ADGRG5, CLEC17A, PTGER2, NCDN, ADISSP, CENPA, AHI1, CRBN, CIDEA, MACC1, ANXA3, TMEM167B, FBXL13, SOX9, VAT1, CDCA7L, SLCO2B1, SLC30A7, ENO4, TRBV17,
SF3B3, C11orf65, INO80, KCNQ2, PPP4R3A, YWHAH, THAP2, HHAT, TTC39B, RPP14, SHISA9, HSPG2, ADGRE2, HOXD10, NR2F2, EME2, FBXL14, RPAIN, GBA2, SLC47A1, IL23A, SYDE1, BRIX1, CDADC1, BRI3BP,
CHURC1, CXXC1, SPATA1, SPON1, SF3A1, EIF2S1, CISD3, ZNF430, MTPN, SH3BP2, UBE3A, MMP17, MBD3L1, ZNF490, ADGRL4, ZNF658, CCDC42, CNTN6, DDB1, DGKH, RHOT2, SNAP29, CD80, TACO1, CLN5,
TOPBP1, RBPJL, CASP6, ACSF2, KIRREL2, PSMG4, SNORC, PPIA, RAD50, IL24, NRP2, DGUOK, SIK2, SCARB1, BAG4, OASL, SCML1, GNAL, TCF7L1, ORAI1, COG1, PGP, STMN1, MRPS7, BBOF1,
GEMIN5, AFF4, C6orf136, PHF5A, EPOP, ABCG2, HSF2BP, GFPT1, PSMD11, YPEL1, HAO2, ZNF30, CAP2, UFD1, SAXO4, NID2, SURF1, MED11, TREM2, HMG20A, PDGFC, PLK3, PSMA5, SRRM4, MEAF6,
MKRN3, RMND5A, TM2D2, C3orf86P, RPL13A, GATB, MT-ATP8, KLF16, ARHGEF39, MLH3, PIH1D2, COQ9, ZNF852, GNAT2, KREMEN1, KLHL21, ENTREP2, VSIR, SETBP1, CATSPERD, ADGB, INPP1, PSENEN, COLGALT2, MSRB2,
SPTB, AP2A1, RND1, C15orf40, COPZ1, FBXO38, SGF29, NCAN, HOOK3, ITGB7, NOX1, MMP11, HES6, DLX5, PSMB9, FLT4, PDCD6, LYRM9, ADRA1A, ZNF208, RALGAPA2, ZNF625, SPIDR, RC3H2, FHOD1,
RGS16, CARD14, ANKRA2, SYNGR3, OSR2, USP46, RBM4B, STK39, SPRYD3, RAD51, NEDD4, PATZ1, CMTM8, MMADHC, FAM3A, WDR73, SLC22A14, ARRDC4, B3GLCT, RAB14, THYN1, MSX2, ANK3, WASHC5, MRPL17,
BMP2K, VWA5B2, SORCS2, TXNDC15, OPTN, FRAS1, EMID1, SMC1A, ZNF878, IFT57, RDH14, IL1A, UHMK1, MYADML2, FEM1B, PPTC7, TAMALIN, COP1, RMND1, RPP25, PAQR3, PPP1R3G, SPRING, JAK2, PRDM4,
NOP9, SGSH, THAP11, PPIL3, ZNF319, NOTO, RNF44, CLEC2L, UBE2E2, STAC, ZNF85, FLVCR2, UTP11, EXOC1, INTS6, INSRR, SLC9A2, ECT2, KRT10-AS1, ADAR, BARD1, DYNLT4, CCL23, PLEKHA2, P2RX4,
GLT8D1, FBXL20, ZCCHC24, MYH11, PFKP, MBTPS1, FGF7, TEX46, SH3YL1, TRPT1, TAFAZZIN, COL16A1, KBTBD8, SOX11, SPO11, GFOD2, ZNF236, ZNF397, PHF14, CEBPZOS, RNF7, BMS1, SELENOH, CALM3, PLA2G2E,
SERINC5, MED30, ATG13, DAD1, RAF1, ORAI2, SMAP2, TLX3, CALR, SGK1, PRAG1, JMJD7, IGLV4-69, ATP6V0E2, NDUFB11, AFP, NIBAN3, NAA38, PTGS1, CXCL3, KEL, UBE2N, PCGF3, ZGPAT, TRMT11,
AKT1S1, FHIP2A, VPS50, PSMB3, TRIM16L, F8, SEPTIN2, LYPD3, PPP1R26, GNG7, SMARCE1, NAT8, ZNF384, TAGLN3, S1PR2, CAMK2A, CRYBG1, TUBB2A, CRISP3, KITLG, TCF7L2, ARHGAP18, FOXN3, H2BC13, RTTN,
SLC7A3, SIL1, ETFBKMT, CAPN11, SP140L, EIF3B, DEAF1, NUDT2, SMPD3, PHYKPL, MVB12B, DNA2, TRBJ2-6, SOBP, MSRB1, ARFGAP3, CD8A, RFC5, BACH2, NEU1, ATXN2, IL15, HOXB5, XXYLT1, EFCAB6,
CHST11, POLR3GL, URGCP-MRPS24, IGFBP2, MSH4, COPRS, CDC42EP3, BCAN, RBM47, ASB13, ZNF394, NIF3L1, EHHADH, C7orf25, ANXA5, VPS39, LRRC45, KRT13, CACNA1A, IGLV7-46, PUM1, ABCG4, GFPT2, PRUNE2, STARD8,
KBTBD3, BRI3, ZNF667, MROH6, MMS22L, SET, PTDSS1, DCAKD, CPED1, HSD17B14, SLC35G2, ETFA, PTTG1IP, CMTR2, IGHV1-24, KLF5, VKORC1L1, ZSWIM4, ARL13B, SUPT20H, QTMAN, CSTF3, MYOG, MAJIN, BDKRB1,
GLI2, GPR142, GPC4, ZNF275, JUND, TLR3, TFF1, MMP28, MSANTD4, DHPS, RCOR3, TASOR, PHF3, TPK1, AGL, ADGRL2, PPP6R1, EPN2, PRSS50, PNOC, GALNT17, RMI2, SORL1, TRBJ2-7, SPSB2,
VDAC3, POLK, ZDHHC15, MTIF3, UMPS, GAL3ST1, CBARP, TBPL1, CEACAM19, PGM3, APOL2, ALG1L1P, TLR1, OAZ1, KIF3C, PRR12, LOC441493, NLRP12, NCOR1, ELOVL3, SLC35A4, UBALD2, NT5DC2, BPTF, MAP3K5,
TNFRSF25, ZNF816, LRRC57, PTMS, ROCK1, MPHOSPH10, ISCA2, LRRC14, EGR2, RIMS2, IQCJ, ZNF486, SPNS2, TARBP1, IFNLR1, PDCD5, RADIL, TMEM245, RSPRY1, SALL4, OSGIN2, ACE, PPIE, SOX7, TRPC4AP,
TSTD3P, BEX4, PHF13, FBXO28, TMEM80, BTG2, RIPK2, LAPTM4A, ZFYVE9, PEBP4, ZNF75D, COXFA4, ZFAND2A, ARHGAP5, RPS6KC1, EPHX4, RFK, IFI27L1, GPATCH3, SLC66A3, TXNIP, SNAP23, ZMYND8, USP38, CRY2,
C4BPB, PPRC1, NKAP, FAM220A, LMLN, DFFB, MYB, GIMAP1, ENPP4, ESYT3, PRXL2A, MGAT4B, IL18RAP, IKBKG, ST6GAL1, RABGEF1, GPSM2, PFN4, MRTFA, NPHS1, CSF2RB, ANGPTL6, ACSS3, POLR1E, CPSF4L,
AQP7, SFMBT2, TMEM156, FOXP4, DSCAML1, MORN5, BCS1L, GLRA3, ROBO2, CCND2, NPRL2, ESPL1, VPS8, THAP3, TGS1, TMED1, PLPPR5, PRSS42P, NFASC, RLIM, ZNF764, KIR3DL3, AHNAK, MRPL21, DIMT1,
LRRC20, SRSF5, MYPOP, KCNJ15, STC1, GNPTAB, PMS1, BAG1, MCM5, RNF157, CNOT12, ERH, CORO7, CFAP53, BSG, ZNF385B, ABHD14A, NOMO1, SVIP, PNPLA2, RCSD1, PPM1G, CXCL14, RBM26, APOC1,
XIRP1, PEBP1, ADAM22, SOX17, ACVR2B, IL1RAP, ANAPC16, CCDC85A, WARS1, SPMAP2, GPR27, LMO7, VAMP1, ERBIN, MTFR1L, MNX1, MED21, PARP14, HSPA4, HELQ, CD2BP2, SYNJ1, SFXN1, RRP36, AP3M2,
NXPE3, RAB7A, CD47, SMIM9, EGR1, EPHB1, SLC38A9, ARHGAP32, PCSK9, KRABD1, NUCB1, AFMID, TTLL4, RGS7, COMMD7, RNF13, KCNH2, NAA40, UBTF, GTF3C5, PSMB2, USP11, MAP2, SLC19A1, GABARAPL1,
HLA-DQA1, NIBAN1, TSFM, SCFD1, OGT, MCC, GPR62, IDH3A, ABCC2, SEMA4F, AIMP2, EPHA1, CD2AP, SLC16A14, RHBDD2, AAMDC, TDP1, MED13L, RARA, KIAA1755, LRP10, NDUFS1, IFT27, MAMSTR, TSG101,
ZFYVE26, PCYT1A, SCN5A, CD200, NUP188, CC2D1A, NCKIPSD, ERF, AR, CTSA, CCDC9, DNAH2, LRRIQ1, NCS1, UBFD1, NDUFAF7, FAAH2, GP1BB, TSPYL4, DLG3, CCDC170, REXO2, USP16, NTHL1, EPS15L1,
EEF1B2, SLC12A1, IFITM10, TNFSF13, PIK3R2, ACLY, GLMP, DLAT, ETS2, FARS2, NOD2, DCTD, AMOTL1, SCAMP1, ANKRD42, POFUT3, NPHP4, HPSE2, LOC100505841, INCA1, FOXL1, PDK3, PHF7, ACVRL1, R3HDM1,
ACSM5, TENM3, SNAP25, KCTD12, KLK8, MBD5, UGT2B4, COX7A2L, DRD4, PAIP1, SLK, PCNT, HLA-A, METTL24, CDK16, SPINK4, RPH3AL, LYRM4, UQCRC2, KLF1, COX5B, TRAF1, PGR, PAK1, MZT2A,
BANK1, TMC2, PPP5C, MAPK1IP1L, WDR1, STPG2, SH3BGRL3, UQCC3, TNPO1, MAD2L2, UBE2E3, NKX3-2, FAM167A, HYAL3, PSG4, CP, LY6H, ARHGEF3, GPATCH11, GREM1, MEIOSIN, TTC19, CDK10, FASTKD1, PAM16,
OSM, TNFAIP2, ZDHHC24, GCAT, LRRC41, OR52Z1, CREBBP, ELOVL7, CARD6, CDC37L1, CHCT1, LCTL, IFFO2, MROH5, MRI1, NECTIN2, BMP4, BCAR3, REM2, JARID2, MRPL13, SULT4A1, KDM4D, TAOK1, PRCC,
ZFY, SEMA3D, PEG10, HS3ST1, OBSL1, CYP17A1, NPIPB2, NTRK2, FNDC3B, FAM219A, CST3, RPL12, MATN3, BORCS6, LGALS1, EIF5, KALRN, HOXB2, ZNF257, ACAA2, RBBP9, RAPH1, TEC, TMEM114, WDR47,
SNRPB2, VMA12, PRSS12, CALB2, CNKSR1, ADRM1, MSH2, TBC1D32, ZSCAN22, CYTIP, ZNF254, CHST6, APP, BRMS1, U2AF2, TANGO6, APBB1, KRTAP10-7, CCNB3, ITGB6, GPS1, ACOT1, PRKG2, DDX60L, MAPK3,
UBE2D2, RSRP1, MYL6B, XPOT, TMEM178A, EHMT2, SERF2, RAB40C, AMIGO1, ARHGAP25, PLA2G12A, ALG3, BCL3, SUMO2, DRAM1, MIEF2, RTP4, KIF9, KCNH1, ZNF114, RBBP8, RUNDC3A, SEC14L2, TLL2, ERCC3,
CERS4, ZNF563, STIMATE-MUSTN1, TRGV9, TYW2, NIN, SCN3B, PTPRE, NDUFB9, ACER2, AKIRIN2, IRF2BP2, XRN1, WDFY3, PPP4R3B, TFCP2L1, IGLV6-57, FIZ1, NDUFC2-KCTD14, MTPAP, QPCTL, RPGRIP1L, TMEM126B, GAS2L3, PRDM12,
NUDT12, TM9SF1, TIGD4, SMARCD3, LMF2, NPC1, RPS6KA1, UTP6, MIMS1, OAZ2, CEP152, COX7B, CCDC197, CLIC6, TREX2, RAB3IP, PLCL1, BANP, MUS81, ZNF571, ZNF250, TRBV4-2, INKA2, FNDC8, HMGN1,
TMEM183A, P2RY8, CCDC180, INO80C, LILRB2, UGGT1, CCNJ, DYRK2, ZNF830, RASSF10, IL17B, ZNF580, DTNB, CHDH, KRT2, PDCL3, CENPN, PPWD1, OTOP2, CYGB, CPLANE1, INS, TAF8, BLOC1S3, LRIG3,
NUMA1, ALOX12, DSC2, ZKSCAN8, DPYSL3, MAP9, CNDP1, SMTN, LMX1B, GLYCTK, STX12, METAP2, STRAP, BBS9, SV2A, NDUFC1, TAF4B, ZNF273, BORCS5, FBXO9, MAML1, H2AC21, ZSCAN1, MEI1, FFAR2,
CASP3, CREG2, ENTPD4, KNCN, GIMAP1-GIMAP5, ITIH1, IGF1, TSPAN4, RNF186, DHX57, AKAP9, RPGR, PYCR1, ZNF326, CCNI, ZNF784, H2AX, GOLGA6L7, LRP11, ACBD6, CEP19, NT5C2, UBE2J2, SP7, BLOC1S1,
ARID5B, CCDC13, MAPKBP1, LIF, RNF10, THY1, GXYLT2, GLI1, ABCB8, SLC22A23, IL17RB, TEAD1, ZNF280D, CMC2, PPIB, RPS15A, DACH1, TRBJ2-3, ARMCX2, AURKAIP1, DNAJC27, CASD1, STARD6, HDAC6, IQCE,
CR1L, LMNTD1, MED25, HES3, PTPRB, INHBC, MAN2A1, TRIM38, TNFRSF11A, WNT10B, GYS1, SCLT1, FRMD5, LOXL3, SF3A3, HS1BP3, EIF4A1, CHMP1B, NRL, AQP5, BOD1, ERLEC1, LRFN2, CFAP157, CARF,
GIPC1, FTCDNL1, ZNF311, IFIT5, NYAP1, HP, VPS4A, VMP1, MKRN1, ZNF407, ELOVL4, SDCBP, ATL2, BSCL2, DPYSL2, ZNF800, CETN2, ZNF497, SPX, PNPLA3, HLA-B, TNFRSF17, CDC42EP2, CHMP4C, ARK2N

Transcription factor: TBP (TATA-box binding protein)
